Gene list: PMC3921136-CIN-13-2014-021-s001.pdf-210-TRPS1 TRPS1
Species: Homo sapiens
Database: Enrichr library Rummagene transcription factors
Study: PMC3921136
Set type: gene sets mined from supplementary tables of open-access papers
Resource: https://rummagene.com/

Genes (67):
TSHB, TSR1, TSKS, TSPAN17, TSN, SPACDR, TSPAN33, TRPV3, TSGA10IP, TSGA13, TRUB2, CEP41, TSPYL1, TSHZ2, TRPV6, TSPAN32, TSPAN31, TSPAN4, TSPO, TSLP, TSNAXIP1, TRPV1, TSPYL4, TSEN15, TRPV4,
TRRAP, TSPAN1, TSEN54, TSHR, TSHZ3, TSEN34, TSPAN13, TSHZ1, TSPAN12, TSPAN7, TRPV5, TSC22D2, TSPAN14, TSNAX, TSGA10, TSPAN5, PRSS50, TSR2, TRPV2, TSPAN11, TRUB1, TSC2, TSPAN10, PRSS58, TSPAN15,
TSC22D3, TSPAN2, TSPAN3, TSPYL5, TSPAN18, EIPR1, TSPAN6, TSC1, TSC22D1, TSPYL2, TSKU, TSG101, TSPYL6, TSPAN9, TRPT1, TSEN2, TSPAN8
